cyclic nucleotide catabolic process
Homo sapiens, Harmonizome dataset GO Biological Process Annotations 2015

The chemical reactions and pathways resulting in the breakdown of a cyclic nucleotide, a nucleotide in which the phosphate group is in diester linkage to two positions on the sugar residue. (Gene Ontology, GO_0009214)

Link: http://amigo.geneontology.org/amigo/term/GO:0009214
Set type: biological process

Genes (17):
CNP, PDE10A, PDE11A, PDE1A, PDE1B, PDE2A, PDE3A, PDE3B, PDE4A, PDE4B, PDE4C, PDE4D, PDE5A, PDE7A, PDE7B, PDE8A, PDE8B
